Gene list: patch
Species: Homo sapiens
Database: Harmonizome dataset GeneRIF Biological Term Annotations
Set type: biological term
Association: gene-biological term associations from literature-supported statements describing functions of genes
Measurement: association by literature curation

Genes (63):
SELL OPRM1 ZG16 SCN5A TCL1A CHM SLC6A4 PCNA PIEZO1 TPH1 POLH TSC2 GGA1 GLRB CALR ARHGEF12 PDIA2 GP6 GABRA1 VWF HMGN2 DNMBP MVB12B NUP62 CFTR
ATG5 NUP153 CD55 GCNT2 GUCA1A PHPT1 GABRB2 GABRG2 H2AX CHRNB2 CENPS ATAT1 COMT LY96 TP53 TPP1 HTR1A BMPR2 PLA2G7 ATG12 F9 APOE NEIL1 GLRA1 POLB
CDKN1A ZG16B GP1BA SELP FEN1 ARRB1 CLCN5 BMI1 STRA13 RNF2 APC RNF168 TALDO1
